# caspasedependent

Organism: Homo sapiens
Source: Harmonizome dataset GeneRIF Biological Term Annotations
Set type: biological term
Association: gene-biological term associations from literature-supported statements describing functions of genes
Measurement: association by literature curation

Genes (79):
ABCC1 ABL1 AIFM1 ALDH1L1 BCL2 BCL2A1 BECN1 BLID BLMH CASP3 CASP6 CASP8 CASP9 CCAR2 CCNB1 CD14 CDC25A CDK2 CKS2 CNOT1 CTSB DAPK1 DAXX DEK DESI2
DFFA DFFB E2F1 ERBB2 FAS FGFR4 FKBP8 FOXO3 GRAMD4 GZMH HCLS1 HCRTR1 HSPB1 IGFBP3 IL33 IL7 ITCH KDR KIT MAPK1 MIR23A MIR24-2 MIR27A MMP14 NACA
NFKB1 OPTN PARP1 PDCD6IP PLAUR PMAIP1 PRKACA PRKCD PRKDC PTBP1 PTK2 PTPRH RASSF6 RIPK1 SIGLEC9 SIVA1 SLC5A1 SOD1 SREBF1 STAT5A SUPV3L1 TLR3 TNF TNFRSF10A TNFSF10
TNFSF12 TP53 VPS53 XIAP
